microtubule plus-end binding (GO:0051010)
Gallus gallus, miEAA, GO Annotations indirect mature

microRNAs (2):
gga-miR-199-5p, gga-miR-23b-5p
